Organism: Mus musculus
Source: miEAA, GO Annotations indirect mature

microRNAs (10):
- mmu-miR-204-5p
- mmu-miR-27a-3p
- mmu-miR-27b-3p
- mmu-miR-335-3p
- mmu-miR-340-5p
- mmu-miR-344d-3p
- mmu-miR-344e-3p
- mmu-miR-410-3p
- mmu-miR-653-5p
- mmu-miR-673-5p

microRNA set: positive regulation of lens epithelial cell proliferation (GO:2001111)
